# actin binding

Organism: Candida albicans SC5314
Source: Gene Ontology annotations
Aspect: molecular function
Evidence codes: IBA biological aspect of ancestor; IDA direct assay; IEA electronic annotation; IGI genetic interaction

Binding to monomeric or multimeric forms of actin, including actin filaments.

Genes annotated directly (4):
- VPS16 (tethering complex subunit): enables, IBA
- BNI4 (Bni4p): enables, IBA
- SRV2 (adenylate cyclase-binding protein): enables, IBA
- PFY1 (profilin): enables, IGI with SGD:S000005648 PMID:9234675; IDA PMID:39992147; IEA

Genes annotated directly: enables, IEA (8):
ABP1, BNI1, BNR1, CAALFM_C206770WA, CAALFM_C401950WA, CAALFM_C600660CA, COF1, SLA2

Further genes annotated to more specific terms (23):
- MYO2 (myosin 2)
- CAALFM_CR03520CA (uncharacterized protein)
- SSU81 (osmosensor)
- ARC15 (Arc15p)
- IQG1 (Iqg1p)
- CAALFM_C503670CA (uncharacterized protein)
- TPM2 (tropomyosin)
- CAALFM_C109300CA (uncharacterized protein)
- ARC18 (Arc18p)
- CRN1 (Crn1p)
- ABP2 (Abp2p)
- ARC35 (Arc35p)
- ARP2 (actin-related protein 2)
- MYO5 (myosin 5)
- SAC6 (fimbrin)
- CAALFM_C700830CA (uncharacterized protein)
- CAALFM_C204850CA (uncharacterized protein)
- ARC19 (Arc19p)
- MYO1 (myosin 1)
- ARC40 (Arc40p)
- CAALFM_CR01180WA (uncharacterized protein)
- ARP3 (actin-related protein 3)
- WAL1 (actin-binding protein)

Identifier: GO:0003779
Parent terms: is a cytoskeletal protein binding
Child terms with annotated genes: actin monomer binding (4); actin filament binding (29)
